19286929-SuppTable2f
Homo sapiens, Harmonizome dataset GeneSigDB Published Gene Signatures

Study: PMID:19286929
Link: http://genesigdb.org/genesigdb/signaturedetail.jsp?signatureId=19286929-SuppTable2f
Set type: PubMedID
Association: gene-PubMedID associations by PubMedID of publication reporting gene signature
Measurement: association by data aggregation

Genes (39):
- ACVR1C (activin A receptor type 1C)
- ADGRE4P (adhesion G protein-coupled receptor E4, pseudogene)
- ANGPT2 (angiopoietin 2)
- BMP4 (bone morphogenetic protein 4)
- BMP6 (bone morphogenetic protein 6)
- BMPR2 (bone morphogenetic protein receptor type 2)
- CCN4 (cellular communication network factor 4)
- CCN5 (cellular communication network factor 5)
- CLCF1 (cardiotrophin like cytokine factor 1)
- CRIM1 (cysteine rich transmembrane BMP regulator 1)
- CSF1 (colony stimulating factor 1)
- EGF (epidermal growth factor)
- EGFL6 (EGF like domain multiple 6)
- EREG (epiregulin)
- FGF11 (fibroblast growth factor 11)
- FGF14 (fibroblast growth factor 14)
- GDF10 (growth differentiation factor 10)
- GRB14 (growth factor receptor bound protein 14)
- GRB7 (growth factor receptor bound protein 7)
- HGF (hepatocyte growth factor)
- IGF1 (insulin like growth factor 1)
- IGF2R (insulin like growth factor 2 receptor)
- IGFBP3 (insulin like growth factor binding protein 3)
- INHBE (inhibin subunit beta E)
- NEO1 (neogenin 1)
- NREP (neuronal regeneration related protein)
- NRG3 (neuregulin 3)
- NRP1 (neuropilin 1)
- NTF3 (neurotrophin 3)
- PDGFA (platelet derived growth factor subunit A)
- PDGFB (platelet derived growth factor subunit B)
- PDGFD (platelet derived growth factor D)
- RABEP2 (rabaptin, RAB GTPase binding effector protein 2)
- RAPGEF1 (Rap guanine nucleotide exchange factor 1)
- SLA (Src like adaptor)
- SMAD5 (SMAD family member 5)
- TGFB1I1 (transforming growth factor beta 1 induced transcript 1)
- TRIP4 (thyroid hormone receptor interactor 4)
- ZFP91 (ZFP91 zinc finger protein, atypical E3 ubiquitin ligase)
